cellular response to exogenous dsRNA
Macaca mulatta, Gene Ontology annotations

Any process that results in a change in state or activity of a cell (in terms of movement, secretion, enzyme production, gene expression, etc.) as a result of an exogenous double-stranded RNA stimulus.

Identifier: GO:0071360
Synonyms: cellular response to exogenous double-stranded RNA
Parent terms: is a response to exogenous dsRNA; is a cellular response to dsRNA
Aspect: biological process
Evidence codes: IBA biological aspect of ancestor; IEA electronic annotation

Genes annotated directly (3):
- CGAS (cyclic GMP-AMP synthase): involved in, IBA
- ZC3HAV1 (zinc finger CCCH-type containing, antiviral 1): involved in, IBA
- ZCCHC3 (zinc finger CCHC-type containing 3): involved in, IBA; IEA

Genes annotated directly: involved in, IEA (9):
- IFIT1 (interferon induced protein with tetratricopeptide repeats 1)
- MAVS (mitochondrial antiviral signaling protein)
- OAS1 (2'-5'-oligoadenylate synthetase 1)
- PQBP1 (polyglutamine binding protein 1)
- DHX9 (DExH-box helicase 9)
- MUL1 (mitochondrial E3 ubiquitin protein ligase 1)
- OAS3 (2'-5'-oligoadenylate synthetase 3)
- STING1 (stimulator of interferon response cGAMP interactor 1)
- RIGI (RNA sensor RIG-I)
